Chagas disease
Homo sapiens, miEAA, KEGG mature

microRNAs (1320):
hsa-let-7a-3p, hsa-let-7a-5p, hsa-let-7b-3p, hsa-let-7b-5p, hsa-let-7c-5p, hsa-let-7d-5p, hsa-let-7e-5p, hsa-let-7f-1-3p, hsa-let-7f-2-3p, hsa-let-7f-5p, hsa-let-7g-3p, hsa-let-7g-5p, hsa-let-7i-5p, hsa-miR-1-3p, hsa-miR-100-3p, hsa-miR-100-5p, hsa-miR-101-3p, hsa-miR-101-5p, hsa-miR-103a-3p, hsa-miR-103b, hsa-miR-105-5p, hsa-miR-106a-3p, hsa-miR-106a-5p, hsa-miR-106b-5p, hsa-miR-107,
hsa-miR-10a-3p, hsa-miR-10a-5p, hsa-miR-10b-5p, hsa-miR-1178-3p, hsa-miR-1183, hsa-miR-1185-1-3p, hsa-miR-1185-2-3p, hsa-miR-1185-5p, hsa-miR-1200, hsa-miR-1202, hsa-miR-1207-3p, hsa-miR-1207-5p, hsa-miR-1208, hsa-miR-122-5p, hsa-miR-1225-3p, hsa-miR-1226-3p, hsa-miR-1227-3p, hsa-miR-1228-3p, hsa-miR-1233-3p, hsa-miR-1234-3p, hsa-miR-1236-3p, hsa-miR-1237-3p, hsa-miR-1237-5p, hsa-miR-124-3p, hsa-miR-1244,
hsa-miR-1245a, hsa-miR-1245b-3p, hsa-miR-1245b-5p, hsa-miR-1247-3p, hsa-miR-1248, hsa-miR-1249-5p, hsa-miR-1250-3p, hsa-miR-1252-3p, hsa-miR-1253, hsa-miR-1255a, hsa-miR-1255b-5p, hsa-miR-125a-3p, hsa-miR-125a-5p, hsa-miR-125b-5p, hsa-miR-126-3p, hsa-miR-126-5p, hsa-miR-1261, hsa-miR-1266-3p, hsa-miR-1266-5p, hsa-miR-1267, hsa-miR-1268a, hsa-miR-1268b, hsa-miR-127-5p, hsa-miR-1272, hsa-miR-1273h-5p,
hsa-miR-1275, hsa-miR-1276, hsa-miR-1277-5p, hsa-miR-1279, hsa-miR-128-3p, hsa-miR-1283, hsa-miR-1284, hsa-miR-1285-3p, hsa-miR-1288-5p, hsa-miR-129-5p, hsa-miR-1292-3p, hsa-miR-1293, hsa-miR-1294, hsa-miR-1295b-5p, hsa-miR-1296-5p, hsa-miR-1297, hsa-miR-1299, hsa-miR-1303, hsa-miR-1304-3p, hsa-miR-1304-5p, hsa-miR-1306-5p, hsa-miR-1307-3p, hsa-miR-130a-3p, hsa-miR-130a-5p, hsa-miR-130b-3p,
hsa-miR-130b-5p, hsa-miR-132-3p, hsa-miR-1321, hsa-miR-1324, hsa-miR-133a-3p, hsa-miR-133b, hsa-miR-1343-3p, hsa-miR-1343-5p, hsa-miR-135a-5p, hsa-miR-135b-5p, hsa-miR-136-5p, hsa-miR-137-3p, hsa-miR-138-5p, hsa-miR-139-5p, hsa-miR-140-3p, hsa-miR-140-5p, hsa-miR-141-3p, hsa-miR-141-5p, hsa-miR-142-3p, hsa-miR-142-5p, hsa-miR-143-3p, hsa-miR-143-5p, hsa-miR-144-3p, hsa-miR-145-5p, hsa-miR-1468-3p,
hsa-miR-146a-5p, hsa-miR-146b-3p, hsa-miR-146b-5p, hsa-miR-1470, hsa-miR-147a, hsa-miR-148a-3p, hsa-miR-148a-5p, hsa-miR-148b-3p, hsa-miR-149-3p, hsa-miR-149-5p, hsa-miR-150-5p, hsa-miR-151a-3p, hsa-miR-151a-5p, hsa-miR-151b, hsa-miR-152-3p, hsa-miR-153-5p, hsa-miR-154-3p, hsa-miR-154-5p, hsa-miR-155-3p, hsa-miR-155-5p, hsa-miR-15a-5p, hsa-miR-15b-5p, hsa-miR-16-5p, hsa-miR-17-5p, hsa-miR-181a-2-3p,
hsa-miR-181a-5p, hsa-miR-181b-2-3p, hsa-miR-181b-3p, hsa-miR-181b-5p, hsa-miR-181c-5p, hsa-miR-1825, hsa-miR-1827, hsa-miR-183-5p, hsa-miR-184, hsa-miR-185-3p, hsa-miR-185-5p, hsa-miR-186-3p, hsa-miR-186-5p, hsa-miR-187-3p, hsa-miR-187-5p, hsa-miR-188-3p, hsa-miR-188-5p, hsa-miR-18a-3p, hsa-miR-18a-5p, hsa-miR-18b-3p, hsa-miR-18b-5p, hsa-miR-1908-5p, hsa-miR-1909-3p, hsa-miR-190a-3p, hsa-miR-1910-3p,
hsa-miR-1910-5p, hsa-miR-1912-3p, hsa-miR-1914-3p, hsa-miR-192-3p, hsa-miR-192-5p, hsa-miR-193a-3p, hsa-miR-193a-5p, hsa-miR-193b-3p, hsa-miR-194-5p, hsa-miR-195-5p, hsa-miR-196a-3p, hsa-miR-196a-5p, hsa-miR-196b-5p, hsa-miR-197-3p, hsa-miR-199a-3p, hsa-miR-199a-5p, hsa-miR-199b-3p, hsa-miR-19a-3p, hsa-miR-19a-5p, hsa-miR-19b-1-5p, hsa-miR-19b-2-5p, hsa-miR-19b-3p, hsa-miR-200a-3p, hsa-miR-200b-3p, hsa-miR-200c-3p,
hsa-miR-202-3p, hsa-miR-202-5p, hsa-miR-203a-3p, hsa-miR-204-3p, hsa-miR-204-5p, hsa-miR-205-5p, hsa-miR-2054, hsa-miR-206, hsa-miR-208a-3p, hsa-miR-208a-5p, hsa-miR-208b-3p, hsa-miR-208b-5p, hsa-miR-20a-5p, hsa-miR-20b-5p, hsa-miR-21-3p, hsa-miR-21-5p, hsa-miR-211-5p, hsa-miR-2110, hsa-miR-2114-5p, hsa-miR-2115-3p, hsa-miR-2117, hsa-miR-212-3p, hsa-miR-212-5p, hsa-miR-214-3p, hsa-miR-215-3p,
hsa-miR-215-5p, hsa-miR-216a-3p, hsa-miR-216a-5p, hsa-miR-216b-5p, hsa-miR-218-1-3p, hsa-miR-218-2-3p, hsa-miR-218-5p, hsa-miR-219b-3p, hsa-miR-219b-5p, hsa-miR-22-3p, hsa-miR-221-3p, hsa-miR-222-3p, hsa-miR-223-3p, hsa-miR-223-5p, hsa-miR-224-3p, hsa-miR-224-5p, hsa-miR-2276-5p, hsa-miR-2278, hsa-miR-2392, hsa-miR-23a-3p, hsa-miR-23a-5p, hsa-miR-23b-3p, hsa-miR-23b-5p, hsa-miR-23c, hsa-miR-24-3p,
hsa-miR-2467-3p, hsa-miR-25-3p, hsa-miR-25-5p, hsa-miR-2681-5p, hsa-miR-2682-3p, hsa-miR-2682-5p, hsa-miR-26a-5p, hsa-miR-26b-5p, hsa-miR-27a-3p, hsa-miR-27a-5p, hsa-miR-27b-3p, hsa-miR-28-5p, hsa-miR-2861, hsa-miR-296-3p, hsa-miR-296-5p, hsa-miR-297, hsa-miR-29a-3p, hsa-miR-29b-1-5p, hsa-miR-29b-3p, hsa-miR-29c-3p, hsa-miR-300, hsa-miR-301a-3p, hsa-miR-301b-3p, hsa-miR-302a-3p, hsa-miR-302a-5p,
hsa-miR-302b-3p, hsa-miR-302b-5p, hsa-miR-302c-3p, hsa-miR-302d-3p, hsa-miR-302d-5p, hsa-miR-302e, hsa-miR-302f, hsa-miR-3064-3p, hsa-miR-3065-3p, hsa-miR-3065-5p, hsa-miR-3074-5p, hsa-miR-30a-3p, hsa-miR-30a-5p, hsa-miR-30b-3p, hsa-miR-30b-5p, hsa-miR-30c-1-3p, hsa-miR-30c-2-3p, hsa-miR-30c-5p, hsa-miR-30d-3p, hsa-miR-30d-5p, hsa-miR-30e-3p, hsa-miR-30e-5p, hsa-miR-31-5p, hsa-miR-3116, hsa-miR-3121-5p,
hsa-miR-3122, hsa-miR-3124-3p, hsa-miR-3125, hsa-miR-3126-5p, hsa-miR-3129-5p, hsa-miR-3130-3p, hsa-miR-3130-5p, hsa-miR-3133, hsa-miR-3134, hsa-miR-3135b, hsa-miR-3137, hsa-miR-3138, hsa-miR-3141, hsa-miR-3142, hsa-miR-3145-5p, hsa-miR-3148, hsa-miR-3150a-3p, hsa-miR-3150b-3p, hsa-miR-3152-3p, hsa-miR-3152-5p, hsa-miR-3153, hsa-miR-3154, hsa-miR-3155a, hsa-miR-3155b, hsa-miR-3156-5p,
hsa-miR-3157-3p, hsa-miR-3157-5p, hsa-miR-3160-3p, hsa-miR-3160-5p, hsa-miR-3161, hsa-miR-3162-3p, hsa-miR-3162-5p, hsa-miR-3163, hsa-miR-3164, hsa-miR-3170, hsa-miR-3175, hsa-miR-3178, hsa-miR-3179, hsa-miR-3180, hsa-miR-3180-3p, hsa-miR-3180-5p, hsa-miR-3183, hsa-miR-3185, hsa-miR-3187-5p, hsa-miR-3190-5p, hsa-miR-3191-5p, hsa-miR-3192-5p, hsa-miR-3196, hsa-miR-3199, hsa-miR-32-5p,
hsa-miR-3200-5p, hsa-miR-3202, hsa-miR-320a-3p, hsa-miR-320b, hsa-miR-320c, hsa-miR-320d, hsa-miR-320e, hsa-miR-323a-3p, hsa-miR-323b-3p, hsa-miR-324-3p, hsa-miR-324-5p, hsa-miR-326, hsa-miR-328-3p, hsa-miR-329-3p, hsa-miR-329-5p, hsa-miR-330-5p, hsa-miR-331-3p, hsa-miR-335-3p, hsa-miR-335-5p, hsa-miR-338-3p, hsa-miR-338-5p, hsa-miR-339-3p, hsa-miR-339-5p, hsa-miR-33a-3p, hsa-miR-33a-5p,
hsa-miR-33b-5p, hsa-miR-340-3p, hsa-miR-340-5p, hsa-miR-342-3p, hsa-miR-342-5p, hsa-miR-345-3p, hsa-miR-346, hsa-miR-34a-5p, hsa-miR-34b-3p, hsa-miR-34b-5p, hsa-miR-34c-5p, hsa-miR-3529-5p, hsa-miR-3605-5p, hsa-miR-3606-3p, hsa-miR-3609, hsa-miR-361-5p, hsa-miR-3611, hsa-miR-3612, hsa-miR-3613-3p, hsa-miR-3614-3p, hsa-miR-3614-5p, hsa-miR-3616-5p, hsa-miR-3617-5p, hsa-miR-3619-5p, hsa-miR-362-3p,
hsa-miR-362-5p, hsa-miR-3622a-3p, hsa-miR-3622b-3p, hsa-miR-3622b-5p, hsa-miR-363-3p, hsa-miR-363-5p, hsa-miR-3646, hsa-miR-3650, hsa-miR-3652, hsa-miR-3658, hsa-miR-365a-3p, hsa-miR-365a-5p, hsa-miR-365b-3p, hsa-miR-365b-5p, hsa-miR-3661, hsa-miR-3662, hsa-miR-3663-5p, hsa-miR-3664-3p, hsa-miR-3665, hsa-miR-3666, hsa-miR-367-3p, hsa-miR-367-5p, hsa-miR-3672, hsa-miR-3675-5p, hsa-miR-3678-5p,
hsa-miR-3679-3p, hsa-miR-3679-5p, hsa-miR-3680-3p, hsa-miR-3681-3p, hsa-miR-3682-5p, hsa-miR-3685, hsa-miR-3688-3p, hsa-miR-3689a-3p, hsa-miR-3689b-3p, hsa-miR-3689c, hsa-miR-3689d, hsa-miR-3690, hsa-miR-3691-3p, hsa-miR-3691-5p, hsa-miR-370-3p, hsa-miR-3714, hsa-miR-371a-3p, hsa-miR-371a-5p, hsa-miR-371b-3p, hsa-miR-371b-5p, hsa-miR-372-3p, hsa-miR-372-5p, hsa-miR-373-3p, hsa-miR-373-5p, hsa-miR-374a-3p,
hsa-miR-374a-5p, hsa-miR-374b-3p, hsa-miR-374b-5p, hsa-miR-374c-5p, hsa-miR-375-3p, hsa-miR-376a-3p, hsa-miR-376b-3p, hsa-miR-376c-3p, hsa-miR-377-5p, hsa-miR-378a-3p, hsa-miR-378a-5p, hsa-miR-378b, hsa-miR-378c, hsa-miR-378d, hsa-miR-378e, hsa-miR-378f, hsa-miR-378h, hsa-miR-378i, hsa-miR-379-3p, hsa-miR-379-5p, hsa-miR-380-3p, hsa-miR-381-3p, hsa-miR-382-3p, hsa-miR-383-3p, hsa-miR-384,
hsa-miR-3910, hsa-miR-3913-5p, hsa-miR-3916, hsa-miR-3919, hsa-miR-3922-5p, hsa-miR-3924, hsa-miR-3926, hsa-miR-3927-3p, hsa-miR-3927-5p, hsa-miR-3928-5p, hsa-miR-3929, hsa-miR-3936, hsa-miR-3937, hsa-miR-3940-3p, hsa-miR-3941, hsa-miR-3942-3p, hsa-miR-3960, hsa-miR-3972, hsa-miR-3976, hsa-miR-3977, hsa-miR-3978, hsa-miR-409-3p, hsa-miR-409-5p, hsa-miR-410-3p, hsa-miR-411-3p,
hsa-miR-412-3p, hsa-miR-421, hsa-miR-422a, hsa-miR-423-3p, hsa-miR-423-5p, hsa-miR-424-5p, hsa-miR-425-3p, hsa-miR-425-5p, hsa-miR-4252, hsa-miR-4253, hsa-miR-4257, hsa-miR-4260, hsa-miR-4261, hsa-miR-4263, hsa-miR-4271, hsa-miR-4274, hsa-miR-4275, hsa-miR-4277, hsa-miR-4279, hsa-miR-4280, hsa-miR-4282, hsa-miR-4283, hsa-miR-4284, hsa-miR-4286, hsa-miR-4287,
hsa-miR-4288, hsa-miR-429, hsa-miR-4292, hsa-miR-4294, hsa-miR-4295, hsa-miR-4297, hsa-miR-4300, hsa-miR-4301, hsa-miR-4305, hsa-miR-4306, hsa-miR-4307, hsa-miR-4308, hsa-miR-431-5p, hsa-miR-4316, hsa-miR-4317, hsa-miR-4319, hsa-miR-432-3p, hsa-miR-432-5p, hsa-miR-4320, hsa-miR-4324, hsa-miR-4325, hsa-miR-4327, hsa-miR-4328, hsa-miR-433-3p, hsa-miR-4420,
hsa-miR-4421, hsa-miR-4423-5p, hsa-miR-4424, hsa-miR-4425, hsa-miR-4426, hsa-miR-4428, hsa-miR-4430, hsa-miR-4432, hsa-miR-4433a-3p, hsa-miR-4434, hsa-miR-4436a, hsa-miR-4438, hsa-miR-4446-5p, hsa-miR-4447, hsa-miR-4448, hsa-miR-4454, hsa-miR-4455, hsa-miR-4458, hsa-miR-4465, hsa-miR-4468, hsa-miR-4469, hsa-miR-4472, hsa-miR-4476, hsa-miR-4478, hsa-miR-448,
hsa-miR-4480, hsa-miR-4482-3p, hsa-miR-4482-5p, hsa-miR-4483, hsa-miR-4486, hsa-miR-4488, hsa-miR-4489, hsa-miR-4495, hsa-miR-449a, hsa-miR-449b-3p, hsa-miR-449b-5p, hsa-miR-449c-5p, hsa-miR-4500, hsa-miR-4502, hsa-miR-450a-1-3p, hsa-miR-450a-2-3p, hsa-miR-450b-5p, hsa-miR-4510, hsa-miR-4511, hsa-miR-4514, hsa-miR-4516, hsa-miR-4517, hsa-miR-4518, hsa-miR-4519, hsa-miR-451a,
hsa-miR-452-5p, hsa-miR-4520-3p, hsa-miR-4522, hsa-miR-4524a-3p, hsa-miR-4524a-5p, hsa-miR-4524b-3p, hsa-miR-4524b-5p, hsa-miR-4525, hsa-miR-4530, hsa-miR-4531, hsa-miR-4533, hsa-miR-4534, hsa-miR-4537, hsa-miR-454-3p, hsa-miR-454-5p, hsa-miR-4540, hsa-miR-455-3p, hsa-miR-455-5p, hsa-miR-4635, hsa-miR-4638-3p, hsa-miR-4638-5p, hsa-miR-4639-3p, hsa-miR-4639-5p, hsa-miR-4640-5p, hsa-miR-4642,
hsa-miR-4643, hsa-miR-4644, hsa-miR-4645-5p, hsa-miR-4646-5p, hsa-miR-4647, hsa-miR-4649-3p, hsa-miR-4649-5p, hsa-miR-4651, hsa-miR-4656, hsa-miR-4659a-3p, hsa-miR-4659b-3p, hsa-miR-466, hsa-miR-4661-3p, hsa-miR-4662b, hsa-miR-4664-5p, hsa-miR-4665-5p, hsa-miR-4666a-3p, hsa-miR-4666a-5p, hsa-miR-4667-3p, hsa-miR-4668-3p, hsa-miR-4668-5p, hsa-miR-4670-3p, hsa-miR-4672, hsa-miR-4673, hsa-miR-4675,
hsa-miR-4677-3p, hsa-miR-4680-5p, hsa-miR-4682, hsa-miR-4684-5p, hsa-miR-4685-3p, hsa-miR-4689, hsa-miR-4690-3p, hsa-miR-4691-3p, hsa-miR-4691-5p, hsa-miR-4692, hsa-miR-4693-3p, hsa-miR-4694-3p, hsa-miR-4695-3p, hsa-miR-4695-5p, hsa-miR-4697-5p, hsa-miR-4698, hsa-miR-4703-3p, hsa-miR-4704-3p, hsa-miR-4705, hsa-miR-4706, hsa-miR-4708-5p, hsa-miR-4709-3p, hsa-miR-4710, hsa-miR-4711-3p, hsa-miR-4712-3p,
hsa-miR-4715-3p, hsa-miR-4719, hsa-miR-4720-3p, hsa-miR-4722-5p, hsa-miR-4723-3p, hsa-miR-4723-5p, hsa-miR-4724-5p, hsa-miR-4725-3p, hsa-miR-4725-5p, hsa-miR-4726-5p, hsa-miR-4728-5p, hsa-miR-4731-3p, hsa-miR-4731-5p, hsa-miR-4732-3p, hsa-miR-4732-5p, hsa-miR-4733-3p, hsa-miR-4735-3p, hsa-miR-4735-5p, hsa-miR-4738-3p, hsa-miR-4739, hsa-miR-4741, hsa-miR-4742-3p, hsa-miR-4749-5p, hsa-miR-4753-3p, hsa-miR-4753-5p,
hsa-miR-4755-3p, hsa-miR-4756-3p, hsa-miR-4756-5p, hsa-miR-4757-3p, hsa-miR-4757-5p, hsa-miR-4761-3p, hsa-miR-4761-5p, hsa-miR-4762-5p, hsa-miR-4763-3p, hsa-miR-4766-3p, hsa-miR-4768-3p, hsa-miR-4770, hsa-miR-4772-3p, hsa-miR-4772-5p, hsa-miR-4773, hsa-miR-4774-3p, hsa-miR-4775, hsa-miR-4777-5p, hsa-miR-4779, hsa-miR-4781-3p, hsa-miR-4781-5p, hsa-miR-4782-5p, hsa-miR-4783-5p, hsa-miR-4784, hsa-miR-4786-5p,
hsa-miR-4789-3p, hsa-miR-4789-5p, hsa-miR-4793-3p, hsa-miR-4793-5p, hsa-miR-4795-3p, hsa-miR-4795-5p, hsa-miR-4796-3p, hsa-miR-4797-5p, hsa-miR-4801, hsa-miR-4804-3p, hsa-miR-483-5p, hsa-miR-484, hsa-miR-485-3p, hsa-miR-485-5p, hsa-miR-486-3p, hsa-miR-486-5p, hsa-miR-487a-3p, hsa-miR-488-3p, hsa-miR-488-5p, hsa-miR-489-3p, hsa-miR-490-3p, hsa-miR-490-5p, hsa-miR-491-5p, hsa-miR-493-5p, hsa-miR-494-3p,
hsa-miR-495-3p, hsa-miR-495-5p, hsa-miR-496, hsa-miR-497-3p, hsa-miR-497-5p, hsa-miR-498-5p, hsa-miR-499a-3p, hsa-miR-499a-5p, hsa-miR-499b-3p, hsa-miR-5000-3p, hsa-miR-5000-5p, hsa-miR-5001-3p, hsa-miR-5002-5p, hsa-miR-5003-5p, hsa-miR-5006-5p, hsa-miR-5007-3p, hsa-miR-5007-5p, hsa-miR-5009-5p, hsa-miR-500a-3p, hsa-miR-500a-5p, hsa-miR-500b-5p, hsa-miR-501-3p, hsa-miR-501-5p, hsa-miR-5010-3p, hsa-miR-5010-5p,
hsa-miR-5011-5p, hsa-miR-502-3p, hsa-miR-503-3p, hsa-miR-503-5p, hsa-miR-504-3p, hsa-miR-504-5p, hsa-miR-505-3p, hsa-miR-505-5p, hsa-miR-507, hsa-miR-508-3p, hsa-miR-5089-3p, hsa-miR-5089-5p, hsa-miR-510-3p, hsa-miR-511-3p, hsa-miR-512-3p, hsa-miR-513a-3p, hsa-miR-513a-5p, hsa-miR-513b-5p, hsa-miR-513c-3p, hsa-miR-513c-5p, hsa-miR-514b-5p, hsa-miR-515-5p, hsa-miR-516a-5p, hsa-miR-516b-5p, hsa-miR-5186,
hsa-miR-5187-5p, hsa-miR-5189-5p, hsa-miR-518a-5p, hsa-miR-518c-5p, hsa-miR-518d-5p, hsa-miR-518e-5p, hsa-miR-518f-5p, hsa-miR-5190, hsa-miR-5192, hsa-miR-5193, hsa-miR-5194, hsa-miR-5195-5p, hsa-miR-5196-3p, hsa-miR-5197-3p, hsa-miR-519a-3p, hsa-miR-519a-5p, hsa-miR-519b-3p, hsa-miR-519b-5p, hsa-miR-519c-3p, hsa-miR-519c-5p, hsa-miR-519d-3p, hsa-miR-519d-5p, hsa-miR-519e-5p, hsa-miR-520a-3p, hsa-miR-520b-3p,
hsa-miR-520c-3p, hsa-miR-520c-5p, hsa-miR-520d-3p, hsa-miR-520e-3p, hsa-miR-520g-3p, hsa-miR-520h, hsa-miR-522-3p, hsa-miR-522-5p, hsa-miR-523-5p, hsa-miR-526a-5p, hsa-miR-526b-3p, hsa-miR-526b-5p, hsa-miR-527, hsa-miR-532-3p, hsa-miR-539-3p, hsa-miR-542-3p, hsa-miR-543, hsa-miR-544b, hsa-miR-545-3p, hsa-miR-548a-5p, hsa-miR-548aa, hsa-miR-548ab, hsa-miR-548ad-5p, hsa-miR-548ae-5p, hsa-miR-548ah-5p,
hsa-miR-548aj-5p, hsa-miR-548ak, hsa-miR-548am-5p, hsa-miR-548an, hsa-miR-548ao-3p, hsa-miR-548ap-3p, hsa-miR-548ap-5p, hsa-miR-548aq-5p, hsa-miR-548ar-5p, hsa-miR-548as-3p, hsa-miR-548as-5p, hsa-miR-548au-5p, hsa-miR-548av-3p, hsa-miR-548aw, hsa-miR-548ay-5p, hsa-miR-548az-5p, hsa-miR-548b-3p, hsa-miR-548b-5p, hsa-miR-548bb-5p, hsa-miR-548c-3p, hsa-miR-548c-5p, hsa-miR-548d-5p, hsa-miR-548e-5p, hsa-miR-548f-5p, hsa-miR-548g-3p,
hsa-miR-548g-5p, hsa-miR-548h-5p, hsa-miR-548i, hsa-miR-548j-5p, hsa-miR-548o-5p, hsa-miR-548s, hsa-miR-548t-3p, hsa-miR-548t-5p, hsa-miR-548u, hsa-miR-548v, hsa-miR-548w, hsa-miR-548x-5p, hsa-miR-548y, hsa-miR-549a-3p, hsa-miR-550a-3p, hsa-miR-550b-2-5p, hsa-miR-551b-5p, hsa-miR-552-3p, hsa-miR-552-5p, hsa-miR-553, hsa-miR-555, hsa-miR-556-5p, hsa-miR-557, hsa-miR-5572, hsa-miR-5579-3p,
hsa-miR-5580-3p, hsa-miR-5581-3p, hsa-miR-5581-5p, hsa-miR-5582-5p, hsa-miR-5583-3p, hsa-miR-5584-5p, hsa-miR-5586-5p, hsa-miR-5588-3p, hsa-miR-5589-3p, hsa-miR-5589-5p, hsa-miR-559, hsa-miR-5590-3p, hsa-miR-5591-3p, hsa-miR-5591-5p, hsa-miR-562, hsa-miR-564, hsa-miR-567, hsa-miR-5680, hsa-miR-5681a, hsa-miR-5682, hsa-miR-5685, hsa-miR-5688, hsa-miR-569, hsa-miR-5690, hsa-miR-5692a,
hsa-miR-5693, hsa-miR-5696, hsa-miR-5697, hsa-miR-5698, hsa-miR-5699-3p, hsa-miR-570-3p, hsa-miR-5702, hsa-miR-5703, hsa-miR-5706, hsa-miR-573, hsa-miR-574-3p, hsa-miR-574-5p, hsa-miR-576-5p, hsa-miR-579-3p, hsa-miR-582-5p, hsa-miR-583, hsa-miR-584-5p, hsa-miR-585-3p, hsa-miR-585-5p, hsa-miR-587, hsa-miR-589-3p, hsa-miR-590-3p, hsa-miR-590-5p, hsa-miR-591, hsa-miR-593-3p,
hsa-miR-595, hsa-miR-599, hsa-miR-603, hsa-miR-605-3p, hsa-miR-606, hsa-miR-607, hsa-miR-6072, hsa-miR-6073, hsa-miR-6077, hsa-miR-6079, hsa-miR-608, hsa-miR-6080, hsa-miR-6081, hsa-miR-6083, hsa-miR-6085, hsa-miR-6086, hsa-miR-6088, hsa-miR-6090, hsa-miR-610, hsa-miR-612, hsa-miR-6124, hsa-miR-6127, hsa-miR-6128, hsa-miR-6129, hsa-miR-613,
hsa-miR-6130, hsa-miR-6131, hsa-miR-6133, hsa-miR-6134, hsa-miR-615-3p, hsa-miR-616-5p, hsa-miR-619-3p, hsa-miR-619-5p, hsa-miR-624-3p, hsa-miR-625-3p, hsa-miR-625-5p, hsa-miR-626, hsa-miR-627-5p, hsa-miR-628-5p, hsa-miR-629-3p, hsa-miR-629-5p, hsa-miR-630, hsa-miR-631, hsa-miR-632, hsa-miR-633, hsa-miR-637, hsa-miR-640, hsa-miR-641, hsa-miR-642a-5p, hsa-miR-642b-5p,
hsa-miR-643, hsa-miR-646, hsa-miR-6499-3p, hsa-miR-650, hsa-miR-6500-3p, hsa-miR-6501-5p, hsa-miR-6503-3p, hsa-miR-6504-3p, hsa-miR-6505-5p, hsa-miR-6506-5p, hsa-miR-6508-3p, hsa-miR-6511a-3p, hsa-miR-6511a-5p, hsa-miR-6511b-3p, hsa-miR-6512-3p, hsa-miR-6513-3p, hsa-miR-6513-5p, hsa-miR-6515-5p, hsa-miR-6516-5p, hsa-miR-652-3p, hsa-miR-653-5p, hsa-miR-654-3p, hsa-miR-655-3p, hsa-miR-655-5p, hsa-miR-658,
hsa-miR-660-3p, hsa-miR-661, hsa-miR-663a, hsa-miR-664a-3p, hsa-miR-664b-3p, hsa-miR-665, hsa-miR-668-3p, hsa-miR-670-5p, hsa-miR-671-5p, hsa-miR-6715b-3p, hsa-miR-6716-3p, hsa-miR-6716-5p, hsa-miR-6720-5p, hsa-miR-6721-5p, hsa-miR-6722-3p, hsa-miR-6722-5p, hsa-miR-6724-5p, hsa-miR-6726-5p, hsa-miR-6728-3p, hsa-miR-6729-5p, hsa-miR-6731-5p, hsa-miR-6732-3p, hsa-miR-6732-5p, hsa-miR-6733-5p, hsa-miR-6734-3p,
hsa-miR-6735-3p, hsa-miR-6737-5p, hsa-miR-6738-5p, hsa-miR-6739-5p, hsa-miR-6740-5p, hsa-miR-6741-3p, hsa-miR-6742-3p, hsa-miR-6744-3p, hsa-miR-6745, hsa-miR-6746-5p, hsa-miR-6747-5p, hsa-miR-6748-5p, hsa-miR-6749-3p, hsa-miR-675-5p, hsa-miR-6750-5p, hsa-miR-6752-5p, hsa-miR-6755-5p, hsa-miR-6756-5p, hsa-miR-6757-3p, hsa-miR-6758-3p, hsa-miR-6758-5p, hsa-miR-6759-3p, hsa-miR-676-5p, hsa-miR-6760-3p, hsa-miR-6760-5p,
hsa-miR-6763-5p, hsa-miR-6764-3p, hsa-miR-6765-3p, hsa-miR-6765-5p, hsa-miR-6766-5p, hsa-miR-6767-3p, hsa-miR-6768-3p, hsa-miR-6769a-5p, hsa-miR-6769b-3p, hsa-miR-6769b-5p, hsa-miR-6770-5p, hsa-miR-6771-3p, hsa-miR-6771-5p, hsa-miR-6772-5p, hsa-miR-6773-3p, hsa-miR-6773-5p, hsa-miR-6777-3p, hsa-miR-6777-5p, hsa-miR-6778-3p, hsa-miR-6779-5p, hsa-miR-6780a-5p, hsa-miR-6780b-5p, hsa-miR-6781-3p, hsa-miR-6782-5p, hsa-miR-6783-3p,
hsa-miR-6783-5p, hsa-miR-6785-5p, hsa-miR-6786-3p, hsa-miR-6787-3p, hsa-miR-6787-5p, hsa-miR-6788-5p, hsa-miR-6789-3p, hsa-miR-6790-3p, hsa-miR-6791-3p, hsa-miR-6791-5p, hsa-miR-6792-3p, hsa-miR-6792-5p, hsa-miR-6795-3p, hsa-miR-6795-5p, hsa-miR-6797-5p, hsa-miR-6798-5p, hsa-miR-6799-5p, hsa-miR-6804-5p, hsa-miR-6805-5p, hsa-miR-6806-3p, hsa-miR-6806-5p, hsa-miR-6807-5p, hsa-miR-6808-3p, hsa-miR-6808-5p, hsa-miR-6809-3p,
hsa-miR-6809-5p, hsa-miR-6810-5p, hsa-miR-6812-5p, hsa-miR-6813-5p, hsa-miR-6814-5p, hsa-miR-6816-3p, hsa-miR-6816-5p, hsa-miR-6817-3p, hsa-miR-6818-3p, hsa-miR-6818-5p, hsa-miR-6819-3p, hsa-miR-6819-5p, hsa-miR-6820-3p, hsa-miR-6821-3p, hsa-miR-6822-5p, hsa-miR-6824-3p, hsa-miR-6825-5p, hsa-miR-6826-3p, hsa-miR-6828-5p, hsa-miR-6829-3p, hsa-miR-6830-5p, hsa-miR-6831-3p, hsa-miR-6831-5p, hsa-miR-6832-3p, hsa-miR-6832-5p,
hsa-miR-6836-3p, hsa-miR-6838-3p, hsa-miR-6838-5p, hsa-miR-6840-3p, hsa-miR-6842-5p, hsa-miR-6843-3p, hsa-miR-6845-3p, hsa-miR-6846-3p, hsa-miR-6846-5p, hsa-miR-6847-3p, hsa-miR-6848-3p, hsa-miR-6848-5p, hsa-miR-6849-3p, hsa-miR-6851-5p, hsa-miR-6852-5p, hsa-miR-6853-5p, hsa-miR-6854-3p, hsa-miR-6855-5p, hsa-miR-6856-5p, hsa-miR-6857-5p, hsa-miR-6858-5p, hsa-miR-6859-3p, hsa-miR-6859-5p, hsa-miR-6860, hsa-miR-6862-5p,
hsa-miR-6864-3p, hsa-miR-6864-5p, hsa-miR-6866-3p, hsa-miR-6866-5p, hsa-miR-6867-3p, hsa-miR-6867-5p, hsa-miR-6868-3p, hsa-miR-6869-5p, hsa-miR-6870-5p, hsa-miR-6871-3p, hsa-miR-6872-3p, hsa-miR-6873-3p, hsa-miR-6873-5p, hsa-miR-6875-3p, hsa-miR-6875-5p, hsa-miR-6876-3p, hsa-miR-6876-5p, hsa-miR-6877-3p, hsa-miR-6878-3p, hsa-miR-6878-5p, hsa-miR-6880-5p, hsa-miR-6882-5p, hsa-miR-6883-3p, hsa-miR-6883-5p, hsa-miR-6884-5p,
hsa-miR-6885-3p, hsa-miR-6887-3p, hsa-miR-6887-5p, hsa-miR-6888-3p, hsa-miR-6888-5p, hsa-miR-6889-3p, hsa-miR-6889-5p, hsa-miR-6890-3p, hsa-miR-6891-3p, hsa-miR-6892-3p, hsa-miR-6893-3p, hsa-miR-6893-5p, hsa-miR-6894-5p, hsa-miR-6895-3p, hsa-miR-7-5p, hsa-miR-708-3p, hsa-miR-708-5p, hsa-miR-7106-5p, hsa-miR-7107-5p, hsa-miR-7110-3p, hsa-miR-7110-5p, hsa-miR-7111-3p, hsa-miR-7111-5p, hsa-miR-7113-3p, hsa-miR-7151-3p,
hsa-miR-7151-5p, hsa-miR-7152-5p, hsa-miR-7153-3p, hsa-miR-7154-3p, hsa-miR-7154-5p, hsa-miR-7159-3p, hsa-miR-7159-5p, hsa-miR-7160-5p, hsa-miR-7161-5p, hsa-miR-7162-3p, hsa-miR-744-3p, hsa-miR-744-5p, hsa-miR-7515, hsa-miR-758-5p, hsa-miR-759, hsa-miR-761, hsa-miR-764, hsa-miR-765, hsa-miR-766-3p, hsa-miR-766-5p, hsa-miR-767-5p, hsa-miR-769-5p, hsa-miR-770-5p, hsa-miR-7703, hsa-miR-7705,
hsa-miR-7843-3p, hsa-miR-7845-5p, hsa-miR-7847-3p, hsa-miR-7849-3p, hsa-miR-7851-3p, hsa-miR-7854-3p, hsa-miR-7855-5p, hsa-miR-7856-5p, hsa-miR-7973, hsa-miR-7977, hsa-miR-8052, hsa-miR-8055, hsa-miR-8056, hsa-miR-8058, hsa-miR-8060, hsa-miR-8063, hsa-miR-8064, hsa-miR-8068, hsa-miR-8071, hsa-miR-8072, hsa-miR-8077, hsa-miR-8079, hsa-miR-8080, hsa-miR-8081, hsa-miR-8082,
hsa-miR-8083, hsa-miR-8084, hsa-miR-8085, hsa-miR-8087, hsa-miR-8485, hsa-miR-873-5p, hsa-miR-875-3p, hsa-miR-877-3p, hsa-miR-877-5p, hsa-miR-887-3p, hsa-miR-887-5p, hsa-miR-888-3p, hsa-miR-888-5p, hsa-miR-889-3p, hsa-miR-890, hsa-miR-891a-3p, hsa-miR-891a-5p, hsa-miR-892b, hsa-miR-9-3p, hsa-miR-9-5p, hsa-miR-920, hsa-miR-922, hsa-miR-924, hsa-miR-92a-1-5p, hsa-miR-92a-2-5p,
hsa-miR-92a-3p, hsa-miR-92b-3p, hsa-miR-92b-5p, hsa-miR-93-3p, hsa-miR-93-5p, hsa-miR-935, hsa-miR-937-5p, hsa-miR-939-3p, hsa-miR-939-5p, hsa-miR-940, hsa-miR-941, hsa-miR-942-5p, hsa-miR-944, hsa-miR-95-5p, hsa-miR-9500, hsa-miR-96-3p, hsa-miR-96-5p, hsa-miR-98-3p, hsa-miR-98-5p, hsa-miR-99a-5p
